Organism: Homo sapiens
Source: Harmonizome dataset GeneSigDB Published Gene Signatures
Set type: PubMedID
Association: gene-PubMedID associations by PubMedID of publication reporting gene signature
Measurement: association by data aggregation

Genes (26):
- BCHE (butyrylcholinesterase)
- CALD1 (caldesmon 1)
- CCL20 (C-C motif chemokine ligand 20)
- CXCL11 (C-X-C motif chemokine ligand 11)
- CXCL12 (C-X-C motif chemokine ligand 12)
- CXCR4 (C-X-C motif chemokine receptor 4)
- CYP1B1 (cytochrome P450 family 1 subfamily B member 1)
- DDX60 (DExD/H-box helicase 60)
- ENPP2 (ectonucleotide pyrophosphatase/phosphodiesterase 2)
- GAGE2C (G antigen 2C)
- GLUL (glutamate-ammonia ligase)
- HAND1 (heart and neural crest derivatives expressed 1)
- HMOX1 (heme oxygenase 1)
- HSPA1A (heat shock protein family A (Hsp70) member 1A)
- IFI27 (interferon alpha inducible protein 27)
- IFI44 (interferon induced protein 44)
- IFI44L (interferon induced protein 44 like)
- IFIT1 (interferon induced protein with tetratricopeptide repeats 1)
- ITIH5 (inter-alpha-trypsin inhibitor heavy chain 5)
- OAS2 (2'-5'-oligoadenylate synthetase 2)
- PALLD (palladin, cytoskeletal associated protein)
- PARP12 (poly(ADP-ribose) polymerase family member 12)
- PCP4 (Purkinje cell protein 4)
- PTPRK (protein tyrosine phosphatase receptor type K)
- SERPINA6 (serpin family A member 6)
- TPO (thyroid peroxidase)

Gene list: 15933052-Table1
Study: PMID:15933052
Link: http://genesigdb.org/genesigdb/signaturedetail.jsp?signatureId=15933052-Table1
